SPATA20 (Homo sapiens): relations recorded in curated interaction databases

SPATA20 interacts with AGL (BioGRID) [PMID 26344197]; APEX1 (BioGRID) [PMID 28986522]; ATP5F1C (BioGRID) [PMID 27499296]; BCKDHA (BioGRID) [PMID 27499296]; BTRC (IntAct/BioGRID) [PMID 28514442, 33961781]; C1QBP (BioGRID) [PMID 27499296]; CCL25 (IntAct/BioGRID) [PMID 28514442]; CCL5 (IntAct/BioGRID) [PMID 28514442, 33961781]; CHCHD2 (BioGRID) [PMID 27499296]; CHST8 (BioGRID) [PMID 33961781]; COLGALT2 (IntAct/BioGRID) [PMID 28514442, 33961781]; CORO1A (IntAct/BioGRID) [PMID 21988832]; COX5B (BioGRID) [PMID 33961781]; CYCS (BioGRID) [PMID 27499296]; DCLRE1C (IntAct/BioGRID) [PMID 26186194, 28514442]; ECH1 (BioGRID) [PMID 27499296]; ETFRF1 (IntAct/BioGRID) [PMID 28514442, 33961781]; FBXW11 (IntAct/BioGRID) [PMID 28514442, 33961781]; GLRX5 (BioGRID) [PMID 27499296]; GLS (BioGRID) [PMID 27499296]; HDAC4 (BioGRID) [PMID 33961781]; HS1BP3 (BioGRID) [PMID 33961781]; LYG2 (IntAct/BioGRID) [PMID 28514442, 33961781]; LYRM7 (BioGRID) [PMID 27499296]; MYBPC3 (IntAct) [PMID 21569246].
SPATA20 interacts with NDUFA10 (IntAct/BioGRID) [PMID 26186194, 27499296, 28514442, 33961781]; NDUFAB1 (BioGRID) [PMID 27499296]; NDUFV3 (BioGRID) [PMID 33961781]; NIPSNAP3A (BioGRID) [PMID 33961781]; NUDT8 (BioGRID) [PMID 27499296]; ODF1 (IntAct/BioGRID) [PMID 28514442, 33961781]; PDHA1 (BioGRID) [PMID 34079125]; PITRM1 (BioGRID) [PMID 31536960]; PMPCA (BioGRID) [PMID 27499296]; PMPCB (BioGRID) [PMID 27499296]; POLDIP2 (BioGRID) [PMID 27499296]; RAB20 (BioGRID) [PMID 33961781]; RAVER2 (IntAct/BioGRID) [PMID 28514442, 33961781]; RREB1 (IntAct/BioGRID) [PMID 28514442, 33961781]; SARS2 (BioGRID) [PMID 27499296]; SCRN3 (IntAct/BioGRID) [PMID 28514442, 33961781]; SNX21 (BioGRID) [PMID 33961781]; SPRYD7 (BioGRID) [PMID 33961781]; SQSTM1 (BioGRID) [PMID 30581152]; ST6GALNAC4 (IntAct/BioGRID) [PMID 21988832]; TADA3 (IntAct/BioGRID) [PMID 26186194, 28514442, 33961781]; TOP3B (BioGRID) [PMID 35748872]; TRIM67 (BioGRID) [PMID 36215168]; TRUB2 (BioGRID) [PMID 27499296]; USP47 (IntAct/BioGRID) [PMID 28514442, 33961781].
SPATA20 interacts with XRN1 (BIND/IntAct/BioGRID/HPRD) [PMID 15231747]; ZBTB10 (IntAct/BioGRID) [PMID 28514442, 33961781]; ZNF566 (IntAct/BioGRID) [PMID 28514442, 33961781].